# PMC7672319-mmc4.xlsx-ApoptosisMSigDB62 ORdeath-HERNANDEZ MITOTIC ARREST BY DOCETAXEL 2 UP

Organism: Homo sapiens
Source: Enrichr library Rummagene signatures
Set type: gene sets mined from supplementary tables of open-access papers
Resource: https://rummagene.com/

Labelled up (75):
MCU, CD3D, CD47, ABCA1, H4C4, SGCB, PRKD3, ARPC1B, LUM, H4C2, FOLR1, MBOAT7, H4C14, CD68, IL33R, MT1X, SQSTM1, CKS2, NT5E, TYRP1, ARRDC4, PHLDA1, H4C1, TMEM158, LAMA1,
LAMA4, DMWD, MT2A, SLC1A5, H4C3, SPTSSB, TYR, SOD2, MARCKSL1, ASNS, TPR, PRSS23, HHEX, H4C15, H4C13, H4C12, H2AC8, MGST1, H4C16, H4C11, HMGA1, MAP7, DCT, PLAT, H4C8,
KLRC4-KLRK1, CD69, H4C5, PLK1, KLRK1, ELMO1, H2AC4, KLF9, ITM2A, GADD45A, PLAU, SELENOP, TFF1, LCP1, S100A2, H4C6, CSF1, MTA3, GATA3, H4C9, MAF, ETV4, APOH, THBS2, RGP1

Study: PMC7672319
